Gene set: TG(22:2(13Z,16Z)/18:4(6Z,9Z,12Z,15Z)/20:4(8Z,11Z,14Z,17Z))
Species: Homo sapiens
Database: Harmonizome dataset HMDB Metabolites of Enzymes
Link: http://www.hmdb.ca/metabolites/HMDB54586
Set type: metabolite
Association: protein-metabolite associations by manual literature curation
Measurement: association by literature curation

Genes (34):
- PLB1 (phospholipase B1)
- APOA5 (apolipoprotein A5)
- PNPLA3 (patatin like domain 3, 1-acylglycerol-3-phosphate O-acyltransferase)
- CPT2 (carnitine palmitoyltransferase 2)
- LIPC (lipase C, hepatic type)
- CETP (cholesteryl ester transfer protein)
- LIPE (lipase E, hormone sensitive type)
- MTTP (microsomal triglyceride transfer protein)
- APOE (apolipoprotein E)
- APOA1 (apolipoprotein A1)
- CES1 (carboxylesterase 1)
- PNLIP (pancreatic lipase)
- LIPA (lipase A, lysosomal acid type)
- CPT1B (carnitine palmitoyltransferase 1B)
- PNLIPRP1 (pancreatic lipase related protein 1)
- CD36 (CD36 molecule (CD36 blood group))
- LIPG (lipase G, endothelial type)
- SLC27A1 (solute carrier family 27 member 1)
- DGAT1 (diacylglycerol O-acyltransferase 1)
- LPL (lipoprotein lipase)
- LIPF (lipase F, gastric type)
- PNLIPRP2 (pancreatic lipase related protein 2 (gene/pseudogene))
- PNPLA4 (patatin like domain 4, phospholipase and triacylglycerol lipase)
- MOGAT1 (monoacylglycerol O-acyltransferase 1)
- MGLL (monoglyceride lipase)
- MOGAT3 (monoacylglycerol O-acyltransferase 3)
- P4HB (prolyl 4-hydroxylase subunit beta)
- APOC3 (apolipoprotein C3)
- MOGAT2 (monoacylglycerol O-acyltransferase 2)
- DGAT2 (diacylglycerol O-acyltransferase 2)
- CPT1A (carnitine palmitoyltransferase 1A)
- APOB (apolipoprotein B)
- CEL (carboxyl ester lipase)
- APOA4 (apolipoprotein A4)
